Disease: white sponge nevus 2
Species: Homo sapiens
Database: Rat Genome Database disease ontology annotations
Description: A white sponge nevus that has material basis in heterozygous mutation in the KRT13 gene on chromosome 17q21.
Identifier: DOID:0081288
Synonyms: KRT13-related condition; WSN2
Parent terms: is a white sponge nevus; is a autosomal dominant disease
Evidence codes: IAGP association of genotype and phenotype

Genes annotated directly (1):
- KRT13 (keratin 13): IAGP from ClinVar; IAGP from OMIM; IAGP from ClinVar PMID:25741868
